Polycystic Lipomembranous Osteodysplasia with Sclerosing Leukoencephalopathy 2
Homo sapiens, Rat Genome Database disease ontology annotations

A recessively inherited presenile frontal dementia with leukoencephalopathy and basal ganglia calcification.

Identifier: DOID:9003895
Synonyms: PLOSL2
Parent terms: is a Presenile and Senile Dementia; is a Polycystic Lipomembranous Osteodysplasia with Sclerosing Leukoencephaly
Evidence codes: IAGP association of genotype and phenotype

Genes annotated directly (1):
- TREM2 (triggering receptor expressed on myeloid cells 2): IAGP from ClinVar; IAGP from OMIM; IAGP from ClinVar PMID:12080485; 6 more
